# AC009120.6

Organism: Homo sapiens
Source: miEAA, NPInter precursor

microRNAs (9):
hsa-mir-194-2 hsa-mir-206 hsa-mir-32 hsa-mir-320a hsa-mir-411 hsa-mir-6807 hsa-mir-6838 hsa-mir-98 hsa-mir-99a
